Pou4f2
Mus musculus, miEAA, miRTarBase mature

microRNAs (8):
- mmu-miR-128-3p
- mmu-miR-214-3p
- mmu-miR-23a-3p
- mmu-miR-344d-3p
- mmu-miR-344e-3p
- mmu-miR-369-3p
- mmu-miR-374b-5p
- mmu-miR-410-3p
